Organism: Homo sapiens
Source: Harmonizome dataset CTD Gene-Chemical Interactions
Set type: chemical
Association: gene-chemical associations by manual literature curation
Measurement: association by literature curation

Genes (12):
- APOE (apolipoprotein E)
- CHRM2 (cholinergic receptor muscarinic 2)
- CHRM3 (cholinergic receptor muscarinic 3)
- CHRM4 (cholinergic receptor muscarinic 4)
- CHRM5 (cholinergic receptor muscarinic 5)
- FOS (Fos proto-oncogene, AP-1 transcription factor subunit)
- GRM4 (glutamate metabotropic receptor 4)
- KCNJ3 (potassium inwardly rectifying channel subfamily J member 3)
- NFKB1 (nuclear factor kappa B subunit 1)
- NOS1 (nitric oxide synthase 1)
- NOS2 (nitric oxide synthase 2)
- RELA (RELA proto-oncogene, NF-kB subunit)

Set: Tropicamide
Link: http://ctdbase.org/detail.go?type=chem&acc=D014331
